# Fanconi anemia complementation group D2

Organism: Danio rerio
Source: Alliance of Genome Resources disease annotations
Evidence codes: IEA electronic annotation

A Fanconi anemia that has material basis in compound heterozygous or homozygous mutation in the FANCD2 gene on chromosome 3p25.

Associated genes (1):
- fancd2 (FA complementation group D2): implicated via orthology, IEA based on FANCD2 (Hsa), Fancd2 (Dme), Fancd2 (Mmu)

Identifier: DOID:0111083
Synonyms: FA4; FACD; FAD2; FANCD; FANCD2; Fanconi anemia, complementation group D
Parent terms: is a autosomal recessive disease; is a Fanconi anemia
